Organism: Homo sapiens
Source: Harmonizome dataset CTD Gene-Chemical Interactions
Set type: chemical
Association: gene-chemical associations by manual literature curation
Measurement: association by literature curation

Genes (12):
CYP1A1 AR CYP19A1 ESR1 GPT NFKB1 TTR GGT1 CYP2E1 NR1I2 PRKCB ESR2

Gene set: Dicofol
A tertiary alcohol that is DDT in which the benzylic hydrogen has been replaced by a hydroxy group. (Chemical Entities of Biological Interest Ontology, CHEBI_34692)
Link: http://ctdbase.org/detail.go?type=chem&acc=D004010
